Organism: Mus musculus
Source: miEAA, GO Annotations indirect mature

microRNAs (15):
- mmu-miR-150-5p
- mmu-miR-125a-5p
- mmu-miR-124-3p
- mmu-miR-125b-5p
- mmu-miR-351-5p
- mmu-miR-1a-3p
- mmu-miR-296-3p
- mmu-miR-26a-5p
- mmu-miR-146a-5p
- mmu-miR-298-5p
- mmu-miR-125b-1-3p
- mmu-miR-136-5p
- mmu-miR-30e-5p
- mmu-miR-19a-3p
- mmu-miR-133a-3p

microRNA set: negative regulation of amyloid-beta clearance (GO:1900222)
